Organism: Homo sapiens
Source: Harmonizome dataset DisGeNET Gene-Disease Associations
Set type: disease
Association: gene-disease associations curated from genetic association studies
Measurement: genetic association by data aggregation from genome-wide association and other genetic association studies

Genes (93):
POU1F1 INHBB TRH PDCD6 TPO DUOX1 GATA6 G6PD PDE4D NLRP2 TUBB1 JAG1 FOXE1 TTF1 ADNP THRB PPARGC1A NGFR DUOXA1 HHEX EPHA5 SLC20A1 GHR PAX2 PAX8
DUOX2 EGR1 BGLAP TTF2 ACHE GNAS GH1 SOX3 TRAPPC9 NKX2-1 GLIS3 IGF1 PRKAR1A CSF1R STAR ASAH1 TSHR TNF B3GLCT NLGN3 HLA-A SERPINA7 TSHB CDCA8 NOS2
TG SLC26A4 ZBTB20 KSR1 LEP NEFL THRA NEFM RUNX2 DNAJB1 IGSF1 CNR2 ATP5PD PRL VDR NBN PHPT1 TXNRD2 NNT TBC1D24 NKX2-5 NCOR1 NRGN SEMA6A CHD7
SLC26A7 DNAJC17 NEFH MRAP GNB1 KDM6A ADAMTSL1 ARPC5 IYD SLC5A5 ALB TRHR ENO2 EFNA5 DECR1 DUOXA2 KMT2D MC2R

Set: Congenital Hypothyroidism
A hypothyroidism that is present at birth. (Human Disease Ontology, DOID_0050328)
Link: https://www.disgenet.org/browser/0/1/0/C0010308
